# PMC6326667 F5

Organism: Homo sapiens
Source: Enrichr library PFOCR Pathways 2023
Set type: genes read from a pathway figure of a published paper
Resource: https://pfocr.wikipathways.org/

Genes (88):
- SPARC (secreted protein acidic and cysteine rich)
- HIVEP1 (HIVEP zinc finger 1)
- SUN2 (Sad1 and UNC84 domain containing 2)
- AIF1 (allograft inflammatory factor 1)
- CASP3 (caspase 3)
- BLNK (B cell linker)
- MCTS1 (MCTS1 re-initiation and release factor)
- NDUFB6 (NADH:ubiquinone oxidoreductase subunit B6)
- NDUFA6 (NADH:ubiquinone oxidoreductase subunit A6)
- NPAS2 (neuronal PAS domain protein 2)
- KCNF1 (potassium voltage-gated channel modifier subfamily F member 1)
- SNCA (synuclein alpha)
- TPT1 (tumor protein, translationally-controlled 1)
- EIF3E (eukaryotic translation initiation factor 3 subunit E)
- MEGF11 (multiple EGF like domains 11)
- EGR1 (early growth response 1)
- ITGB2 (integrin subunit beta 2)
- SLC18A2 (solute carrier family 18 member A2)
- GADD45B (growth arrest and DNA damage inducible beta)
- RFXANK (regulatory factor X associated ankyrin containing protein)
- CCND2 (cyclin D2)
- GSN (gelsolin)
- NUCB2 (nucleobindin 2)
- RPH3A (rabphilin 3A)
- C1QB (complement C1q B chain)
- CHRNA4 (cholinergic receptor nicotinic alpha 4 subunit)
- C4A (complement C4A (Chido/Rodgers blood group))
- SMARCD1 (SWI/SNF related BAF chromatin remodeling complex subunit D1)
- PER2 (period circadian regulator 2)
- HIPK2 (homeodomain interacting protein kinase 2)
- NDUFAB1 (NADH:ubiquinone oxidoreductase subunit AB1)
- LRRC47 (leucine rich repeat containing 47)
- PER3 (period circadian regulator 3)
- MERTK (MER proto-oncogene, tyrosine kinase)
- BHLHE40 (basic helix-loop-helix family member e40)
- BST2 (bone marrow stromal cell antigen 2)
- DCK (deoxycytidine kinase)
- INS2
- SERPING1 (serpin family G member 1)
- MMP14 (matrix metallopeptidase 14)
- UQCRQ (ubiquinol-cytochrome c reductase complex III subunit VII)
- EFTUD2 (elongation factor Tu GTP binding domain containing 2)
- BHLHE41 (basic helix-loop-helix family member e41)
- CRY2 (cryptochrome circadian regulator 2)
- ARHGDIB (Rho GDP dissociation inhibitor beta)
- VIM (vimentin)
- GRK2 (G protein-coupled receptor kinase 2)
- ITGB4 (integrin subunit beta 4)
- CRY1 (cryptochrome circadian regulator 1)
- LYRM4 (LYR motif containing 4)
- CD9 (CD9 molecule)
- AKT2 (AKT serine/threonine kinase 2)
- UCHL3 (ubiquitin C-terminal hydrolase L3)
- NDUFAB1-PS
- PHGDH (phosphoglycerate dehydrogenase)
- RAF1 (Raf-1 proto-oncogene, serine/threonine kinase)
- GFAP (glial fibrillary acidic protein)
- ATM (ATM serine/threonine kinase)
- CCN3 (cellular communication network factor 3)
- CTSL (cathepsin L)
- TG (thyroglobulin)
- CTSS (cathepsin S)
- RXRA (retinoid X receptor alpha)
- CNTFR (ciliary neurotrophic factor receptor)
- ITPR1 (inositol 1,4,5-trisphosphate receptor type 1)
- NR4A2 (nuclear receptor subfamily 4 group A member 2)
- LGALS1 (galectin 1)
- MYLK (myosin light chain kinase)
- NDUFA13 (NADH:ubiquinone oxidoreductase subunit A13)
- FCER1G (Fc epsilon receptor Ig)
- BRSK1 (BR serine/threonine kinase 1)
- NDUFAF1 (NADH:ubiquinone oxidoreductase complex assembly factor 1)
- HSD17B10 (hydroxysteroid 17-beta dehydrogenase 10)
- PGAM2 (phosphoglycerate mutase 2)
- ID3 (inhibitor of DNA binding 3)
- UNC5B (unc-5 netrin receptor B)
- SERPINF1 (serpin family F member 1)
- PARK7 (Parkinsonism associated deglycase)
- BGN (biglycan)
- PREX1 (phosphatidylinositol-3,4,5-trisphosphate dependent Rac exchange factor 1)
- MAOA (monoamine oxidase A)
- GRIN2C (glutamate ionotropic receptor NMDA type subunit 2C)
- C4B (complement C4B (Chido/Rodgers blood group))
- NDRG1 (N-myc downstream regulated 1)
- ACY1 (aminoacylase 1)
- INS (insulin)
- C1QA (complement C1q A chain)
- COL18A1 (collagen type XVIII alpha 1 chain)

Study: PMC6326667
